# TG(18:0/20:3n6/22:5(4Z,7Z,10Z,13Z,16Z))

Organism: Homo sapiens
Source: Harmonizome dataset HMDB Metabolites of Enzymes
Set type: metabolite
Association: protein-metabolite associations by manual literature curation
Measurement: association by literature curation

Genes (34):
- DGAT1 (diacylglycerol O-acyltransferase 1)
- MOGAT1 (monoacylglycerol O-acyltransferase 1)
- MGLL (monoglyceride lipase)
- DGAT2 (diacylglycerol O-acyltransferase 2)
- PNLIPRP1 (pancreatic lipase related protein 1)
- LPL (lipoprotein lipase)
- CD36 (CD36 molecule (CD36 blood group))
- CPT1B (carnitine palmitoyltransferase 1B)
- CPT1A (carnitine palmitoyltransferase 1A)
- CEL (carboxyl ester lipase)
- CETP (cholesteryl ester transfer protein)
- LIPE (lipase E, hormone sensitive type)
- P4HB (prolyl 4-hydroxylase subunit beta)
- APOE (apolipoprotein E)
- PNLIPRP2 (pancreatic lipase related protein 2 (gene/pseudogene))
- APOB (apolipoprotein B)
- APOA1 (apolipoprotein A1)
- LIPC (lipase C, hepatic type)
- MOGAT2 (monoacylglycerol O-acyltransferase 2)
- LIPA (lipase A, lysosomal acid type)
- PNPLA3 (patatin like domain 3, 1-acylglycerol-3-phosphate O-acyltransferase)
- CES1 (carboxylesterase 1)
- MOGAT3 (monoacylglycerol O-acyltransferase 3)
- APOA5 (apolipoprotein A5)
- APOA4 (apolipoprotein A4)
- MTTP (microsomal triglyceride transfer protein)
- LIPG (lipase G, endothelial type)
- LIPF (lipase F, gastric type)
- SLC27A1 (solute carrier family 27 member 1)
- CPT2 (carnitine palmitoyltransferase 2)
- PNPLA4 (patatin like domain 4, phospholipase and triacylglycerol lipase)
- PNLIP (pancreatic lipase)
- APOC3 (apolipoprotein C3)
- PLB1 (phospholipase B1)

Link: http://www.hmdb.ca/metabolites/HMDB45173
